Organism: Caenorhabditis elegans
Source: Alliance of Genome Resources curated wild-type expression

Genes expressed here (1):
- nhr-57 (Nuclear hormone receptor family member nhr-57): (Nematoda Life Stage, in situ reporter) PMID:31126994

Structure: vulB1 anterior
Hermaphrodite vulva
Identifier: WBbt:0004481
Parent terms: is a vulB1
